Epithelial cell, Blood, Breast Cancer
Homo sapiens, CellMarker 2.0

Cell Ontology: CL:0000066
Papers: Prognostic relevance of viable circulating tumor cells detected by EPISPOT in metastatic breast cancer patients. Clinical chemistry 2013 (PMID 24255082)
Tissue: Blood
Condition: Breast Cancer

Marker genes (1):
- Cytokeratin-19: experiment (PMID 24255082)
